Organism: Gallus gallus
Source: Gene Ontology annotations
Aspect: cellular component
Evidence codes: IEA electronic annotation

Genes annotated directly (3):
- PPHLN1 (periphilin 1): part of, IEA
- TASOR (transcription activation suppressor): part of, IEA
- MPHOSPH8 (M-phase phosphoprotein 8): part of, IEA

GO term: HUSH complex
A protein complex that mediates transcriptional silencing of mobile genetic elements, such as retroviruses and transposable elements. In human, it is composed of TASOR, PPHLN1 and MPHOSPH8.
Identifier: GO:0140283
Parent terms: is a chromatin silencing complex
